Relations of Homo sapiens C4orf54 in curated interaction databases, through Pathway Commons

C4orf54 interacts with BTF3 (BioGRID) [PMID 33644029]; CUL4A (BioGRID) [PMID 21145461].